Organism: Homo sapiens
Source: SMPDB, Enrichment Map gene sets

Genes (29):
AKR1C3, ALOX12, ALOX12B, ALOX15, ALOX15B, ALOX5, CBR1, CYP2B6, CYP2C8, CYP2E1, CYP2J2, CYP2U1, CYP4A11, CYP4F2, CYP4F3, CYP4F8, EPHX2, GGT1, GPX1, LTA4H, LTC4S, PLA2G4B, PRXL2B, PTGDS, PTGES,
PTGIS, PTGS1, PTGS2, TBXAS1

Pathway: Salicylic Acid Action Pathway
Identifier: SMP0000709
